Gene list: Clubfoot
Species: Homo sapiens
Database: Harmonizome dataset HuGE Navigator Gene-Phenotype Associations
Description: OMIM mapping confirmed by DO. [SN]. (Human Disease Ontology, DOID_11836)
Set type: phenotype
Association: gene-phenotype associations by automated GWAS curation
Measurement: genetic association by text-mining

Genes (55):
WNK1 CASP3 HOXD1 MYH13 HOXA10 COL9A1 MYH1 NAT1 TNNI2 HOXD11 CYP1A1 CASP9 TPM2 HOXD12 CASP8 BCL2 CYP2A6 TNNT3 MYH2 HOXD8 HOXD@ HOXD13 TNNC2 MYL1 GLI3
HOXA11 HOXA5 WNT7A MYBPH GSTT1 MYH8 GSTM1 CAND2 CASP10 TPM1 CYP1B1 ACTA1 MYBPC2 HOXD9 NAT2 APAF1 MYH3 MYH4 HOXD3 CYP1A2 MTHFR HOXA@ HOXD10 COL1A1 HOXA9
HOXA2 BID EPHX1 HOXD4 IGFBP3
